Organism: Mus musculus
Source: miEAA, NPInter precursor

microRNAs (1):
- mmu-mir-455

microRNA set: NONMMUG029095
